Organism: Homo sapiens
Source: Rat Genome Database disease ontology annotations
Evidence codes: IAGP association of genotype and phenotype; IEP expression pattern

Genes annotated directly (7):
- HBA2 (hemoglobin subunit alpha 2): IAGP from ClinVar PMID:11410420
- HBB (hemoglobin subunit beta): IAGP from ClinVar; IAGP from ClinVar PMID:11186258; IAGP from ClinVar PMID:11425418; 11 more
- INS (insulin): IEP PMID:12589110
- LOC106099062: IAGP from ClinVar PMID:11939510; IAGP from ClinVar PMID:17486493; IAGP from ClinVar PMID:24099628
- LOC107133510: IAGP from ClinVar PMID:11939510; IAGP from ClinVar PMID:23431002; IAGP from ClinVar PMID:24099628
- LOC110006319: IAGP from ClinVar PMID:23431002
- PON1 (paraoxonase 1): IEP PMID:17617032

Disease: beta-thalassemia major
A beta thalassemia that is characterized by severe anemia and enlarged liver and spleen before 2 years of age.
Identifier: DOID:0080771
Synonyms: beta+ thalassemia, silent allele; beta-E-thalassemia; beta-Knossos-thalassemia; beta-plus-thalassemia; Beta-Showa-Yakushiji Thalassemia; beta-thal/Hb E
Parent terms: is a autosomal recessive disease; is a beta thalassemia
